leukemia, lymphocytic, chronic, b-cell
Homo sapiens, Harmonizome dataset GAD Gene-Disease Associations

Set type: disease
Association: gene-disease associations curated from genetic association studies
Measurement: genetic association by data aggregation from genome-wide association and other genetic association studies

Genes (202):
TRAF3, XRCC2, GSTZ1, CYP1A1, CASP1, SLC28A2, ORC4, NOD1, NLRP1, IL36R, MTRR, XCL1, SP140, ERCC4, IL16, XRCC5, TNFRSF13B, RBL2, ESCO1, NBN, ITGA3, HFE, VEGFA, E2F2, CD28,
CASP10, CCND1, OPRM1, BAK1, RAD51, MTHFR, IL4, CYP2C9, ITGB4, REV3L, MCM4, CXCL8, PPP2R5E, CAPN9, SELPLG, MDC1, TP73, CAPN3, EPHX2, NAT1, BID, ERCC5, REV1, RCAN1, EDN1,
CXCL12, BCL6, PDGFRA, CCL27, ERCC6, ATM, IGF2R, POLI, CTLA4, RAG1, PDGFRB, ESCO2, PML, SELP, IFNG, TNFRSF1B, CASP8, DISC1, XRCC4, TP53BP1, PRKD2, GSTA2, CYP2E1, RAD23B, TP53,
CCNH, XRCC1, LTA, CCR7, IRF4, FGF4, CYP2C8, LIG4, TNFRSF10B, ITGAE, CCR8, RCAN3, XRCC6, IL1B, EPHX1, IRAK4, SELL, NLRP13, BAX, POLE, ITGA4, ICOS, HSPA6, SLC28A1, MCM5,
IGH, NLRP4, HLA-DQB1, CCL2, CASP5, MDM2, CDC25C, ATR, MMP9, APOE, GNAS, ERCC2, TOP2A, NLRP2, SOD2, CDK6, BIRC5, GSTM1, SLC28A3, APAF1, CPT1B, ALK, TNF, HLA-DRB1, XPC,
IL3, NLRP11, IL18, GSTT1, CASP9, NAT2, POLL, ENO2, NLRP14, GSTM3, CXCR4, ICAM1, EXO1, AKT1, CASP2, TNFSF13, GMNN, CASP3, NLRP8, N4BP1, CARD8, TNFRSF10A, TNFRSF13C, IL1RN, CYP2B6,
NOD2, DCLRE1C, CYP4B1, NQO1, CAPN2, IL12A, CD38, IL13, BCL2, IL5RA, IL1A, FARP2, EGF, GSTP1, NOS2, CYP2C18, CYP2C19, P2RX7, TNFSF13B, FADD, ORC3, CDC6, CDC45, CENPF, MMP8,
CYP1B1, NLRP5, SP110, ABCB1, IL6, PARP1, CPEB1, VCAM1, EZH2, MSH2, BUB1B, IL4R, IL12RB1, RAD21, IL6ST, RAP1GAP, EGFR, IL33R, PTCH1, MMP14, IL10, ACOXL, CXCR5, AURKB, RAD1,
TNFRSF11A, PRKDC
